# MYOC Associated Glaucoma

Organism: Homo sapiens
Source: Enrichr library Elsevier Pathway Collection
Set type: genes taking part in a curated pathway
Resource: http://www.transgene.ru/disease-pathways/

Genes (28):
DAAM1, OPTN, MAP2K7, RHOA, BCL2, TGFB1, BBC3, CAPN2, DDIT3, EIF2AK3, XBP1, SFRP1, EDEM2, DVL1, BAX, WIF1, TRAF2, MAPK8, ATF6, FRZB, HSPA5, CYCS, MYOC, EIF2S1, EDEM1,
MAP3K5, ATF4, ERN1
